Organism: Homo sapiens
Source: Harmonizome dataset GO Biological Process Annotations 2025
Set type: biological process
Association: gene-biological process associations from curated gene annotations
Measurement: association by literature curation

Genes (8):
- BMP2 (bone morphogenetic protein 2)
- CHP2 (calcineurin like EF-hand protein 2)
- GPLD1 (glycosylphosphatidylinositol specific phospholipase D1)
- IFNG (interferon gamma)
- MEF2C (myocyte enhancer factor 2C)
- MTMR9 (myotubularin related protein 9)
- PLEK (pleckstrin)
- ROCK1 (Rho associated coiled-coil containing protein kinase 1)

Gene set: positive regulation of phosphatase activity
Any process that increases the rate or frequency of phosphatase activity. Phosphatases catalyze the hydrolysis of phosphoric monoesters, releasing inorganic phosphate. (Gene Ontology, GO_0010922)
Link: http://amigo.geneontology.org/amigo/term/GO:0010922
